# JCAD

Organism: Homo sapiens
Source: miEAA, miRTarBase mature

microRNAs (37):
hsa-miR-6882-5p hsa-miR-26b-5p hsa-miR-335-3p hsa-miR-4775 hsa-miR-873-5p hsa-miR-30d-3p hsa-miR-557 hsa-miR-527 hsa-miR-6504-3p hsa-miR-153-5p hsa-miR-144-3p hsa-miR-656-3p hsa-miR-149-5p hsa-miR-507 hsa-miR-590-3p hsa-miR-623 hsa-miR-548aw hsa-miR-3680-3p hsa-miR-324-5p hsa-miR-101-3p hsa-miR-204-5p hsa-miR-582-5p hsa-miR-4446-5p hsa-miR-4740-3p hsa-miR-30a-3p
hsa-miR-211-5p hsa-miR-450b-5p hsa-miR-518a-5p hsa-miR-181c-3p hsa-miR-30e-3p hsa-miR-218-5p hsa-miR-5006-3p hsa-miR-1250-3p hsa-miR-186-5p hsa-miR-744-5p hsa-miR-181a-5p hsa-miR-4755-5p
